Set: Congenital Deafness
Species: Homo sapiens
Database: Harmonizome dataset DisGeNET Gene-Disease Associations
Link: https://www.disgenet.org/browser/0/1/0/C0339789
Set type: disease
Association: gene-disease associations curated from genetic association studies
Measurement: genetic association by data aggregation from genome-wide association and other genetic association studies

Genes (67):
- ADGRV1 (adhesion G protein-coupled receptor V1)
- ANKRD7 (ankyrin repeat domain 7)
- ATG5 (autophagy related 5)
- ATP2B2 (ATPase plasma membrane Ca2+ transporting 2)
- BSND (barttin CLCNK type accessory subunit beta)
- CACNA1C (calcium voltage-gated channel subunit alpha1 C)
- CACNA1D (calcium voltage-gated channel subunit alpha1 D)
- CDH23 (cadherin related 23)
- CDKN2A (cyclin dependent kinase inhibitor 2A)
- CDKN2D (cyclin dependent kinase inhibitor 2D)
- CEACAM16 (CEA cell adhesion molecule 16, tectorial membrane component)
- CLCNKB (chloride voltage-gated channel Kb)
- CLDN14 (claudin 14)
- COL9A3 (collagen type IX alpha 3 chain)
- CSTB (cystatin B)
- EDNRB (endothelin receptor type B)
- ESRRG (estrogen related receptor gamma)
- EYA1 (EYA transcriptional coactivator and phosphatase 1)
- F9 (coagulation factor IX)
- FGF3 (fibroblast growth factor 3)
- GAS1 (growth arrest specific 1)
- GATA2 (GATA binding protein 2)
- GIPC1 (GIPC PDZ domain containing family member 1)
- GJB2 (gap junction protein beta 2)
- GJB6 (gap junction protein beta 6)
- HINT1 (histidine triad nucleotide binding protein 1)
- IL23A (interleukin 23 subunit alpha)
- ILDR1 (immunoglobulin like domain containing receptor 1)
- KCNE1 (potassium voltage-gated channel subfamily E regulatory subunit 1)
- KCNE2 (potassium voltage-gated channel subfamily E regulatory subunit 2)
- KCNQ1 (potassium voltage-gated channel subfamily Q member 1)
- KCNQ2 (potassium voltage-gated channel subfamily Q member 2)
- KCNQ3 (potassium voltage-gated channel subfamily Q member 3)
- KCNQ4 (potassium voltage-gated channel subfamily Q member 4)
- KIF5A (kinesin family member 5A)
- KIT (KIT proto-oncogene, receptor tyrosine kinase)
- LHFPL5 (LHFPL tetraspan subfamily member 5)
- LHFPL6 (LHFPL tetraspan subfamily member 6)
- LOXHD1 (lipoxygenase homology PLAT domains 1)
- MARVELD2 (MARVEL domain containing 2)
- MBL2 (mannose binding lectin 2)
- MRPS7 (mitochondrial ribosomal protein S7)
- MYO15A (myosin XVA)
- MYO6 (myosin VI)
- MYO7A (myosin VIIA)
- NT5E (5'-nucleotidase ecto)
- OTOF (otoferlin)
- PAX3 (paired box 3)
- POU3F4 (POU class 3 homeobox 4)
- POU4F3 (POU class 4 homeobox 3)
- PRKAR1A (protein kinase cAMP-dependent type I regulatory subunit alpha)
- PTGDS (prostaglandin D2 synthase)
- PTPRQ (protein tyrosine phosphatase receptor type Q)
- RCC1 (regulator of chromosome condensation 1)
- REG1A (regenerating family member 1 alpha)
- REST (RE1 silencing transcription factor)
- SLC17A8 (solute carrier family 17 member 8)
- SLC26A4 (solute carrier family 26 member 4)
- SLC26A7 (solute carrier family 26 member 7)
- SLC8A1 (solute carrier family 8 member A1)
- SMPX (small muscle protein X-linked)
- STT3A (STT3 oligosaccharyltransferase complex catalytic subunit A)
- TECTA (tectorin alpha)
- TMC1 (transmembrane channel like 1)
- TMPRSS3 (transmembrane serine protease 3)
- USH1C (USH1 protein network component harmonin)
- USH2A (usherin)
